# osteomyelitis

Organism: Homo sapiens
Source: Rat Genome Database disease ontology annotations
Evidence codes: IAGP association of genotype and phenotype

A bone inflammation disease that has material basis in infection located in bone or located in bone marrow.

Genes annotated directly (5):
- HLA-DQB1 (major histocompatibility complex, class II, DQ beta 1): susceptibility, IAGP PMID:18312480
- IL2RG (interleukin 2 receptor subunit gamma): IAGP from ClinVar PMID:17576681
- IL6ST (interleukin 6 cytokine family signal transducer): IAGP from ClinVar PMID:25741868
- PTCH1 (patched 1): IAGP from ClinVar PMID:25637381
- SAMD9 (sterile alpha motif domain containing 9): IAGP from ClinVar PMID:25741868

Further genes annotated to more specific terms (14):
- ACYP2 (acylphosphatase 2)
- CRP (C-reactive protein)
- IL1R1 (interleukin 1 receptor type 1)
- IL1RN (interleukin 1 receptor antagonist)
- LPIN2 (lipin 2)
- MLKL (mixed lineage kinase domain like pseudokinase)
- MYNN (myoneurin)
- NFKBIA (NFKB inhibitor alpha)
- PSTPIP2 (proline-serine-threonine phosphatase interacting protein 2)
- RELA (RELA proto-oncogene, NF-kB subunit)
- TERT (telomerase reverse transcriptase)
- TLR2 (toll like receptor 2)
- TLR4 (toll like receptor 4)
- ZBTB46 (zinc finger and BTB domain containing 46)

Identifier: DOID:1019
Synonyms: osteomyelitides
Parent terms: is a bacterial infectious disease; is a fungal infectious disease; is a bone inflammation disease; is a Inflammation; is a Infectious Bone Diseases
Child terms with annotated genes: mastoiditis (4); chronic recurrent multifocal osteomyelitis (10)
